Compound: SULFAMETHOXAZOLE
Species: Homo sapiens
Database: DGIdb

Targets (14):
- CBX1 (chromobox 1): DTC
- CYP1A2 (cytochrome P450 family 1 subfamily A member 2): DTC, NCI
- CYP2C19 (cytochrome P450 family 2 subfamily C member 19): DTC
- CYP2C8 (cytochrome P450 family 2 subfamily C member 8): NCI
- CYP2C9 (cytochrome P450 family 2 subfamily C member 9): DTC
- CYP2D6 (cytochrome P450 family 2 subfamily D member 6 (gene/pseudogene)): DTC
- CYP3A4 (cytochrome P450 family 3 subfamily A member 4): DTC, PharmGKB
- DHFR (dihydrofolate reductase): TTD
- G6PD (glucose-6-phosphate dehydrogenase): FDA, PharmGKB
- GCLC (glutamate-cysteine ligase catalytic subunit): PharmGKB
- MPO (myeloperoxidase): NCI
- NAT2 (N-acetyltransferase 2): PharmGKB
- SLC22A2 (solute carrier family 22 member 2): PharmGKB
- SLC47A1 (solute carrier family 47 member 1): PharmGKB
